Organism: Aspergillus nidulans FGSC A4
Source: Gene Ontology annotations
Aspect: molecular function
Evidence codes: IEA electronic annotation

Genes annotated directly (1):
- pyroA (pyridoxine biosynthesis protein pyroA): enables, IEA

GO term: pyridoxal 5'-phosphate synthase (glutamine hydrolysing) activity
Catalysis of the reaction: D-ribose 5-phosphate + D-glyceraldehyde 3-phosphate + L-glutamine = pyridoxal 5'-phosphate + L-glutamate + 3 H2O + phosphate. The reaction occurs in two steps: L-glutamine + H2O = L-glutamate + NH4+, and subsequently D-ribose 5-phosphate + D-glyceraldehyde 3-phosphate + NH4+ = pyridoxal 5'-phosphate + 4 H2O + phosphate.
Identifier: GO:0036381
Parent terms: is a amine-lyase activity
